# synaptic assembly at neuromuscular junction

Organism: Rattus norvegicus
Source: Gene Ontology annotations
Aspect: biological process
Evidence codes: IBA biological aspect of ancestor; IEA electronic annotation; ISO sequence orthology; ISS sequence or structural similarity

The assembly of a synapse at a neuromuscular junction.

Genes annotated directly (6):
- Lrp4 (LDL receptor related protein 4): acts upstream of or within, ISO | involved in, ISS; IEA; ISO
- App (amyloid beta precursor protein): acts upstream of or within, ISO
- Efhc2 (EF-hand domain containing 2): involved in, IBA
- Large1 (LARGE xylosyl- and glucuronyltransferase 1): acts upstream of or within, ISO
- Dag1 (dystroglycan 1): involved in, IEA; ISO
- Kcnj8 (potassium inwardly-rectifying channel, subfamily J, member 8): acts upstream of or within, ISO

Identifier: GO:0051124
Parent terms: is a synapse assembly; is a neuromuscular junction development; is a developmental growth
